# sorb-1

Organism: Caenorhabditis elegans
Source: WormEnrichr library PPI Hubs BioGRID 2018
Set type: interaction partners of the named gene

Genes (51):
- athp-1 (PHD-type domain-containing protein)
- B0507.3 (Extensin-like;Mediator of RNA polymerase II transcription subunit 15)
- C06A5.8 (RING-type domain-containing protein)
- C06G1.5
- C09G1.4 (uncharacterized protein)
- C11E4.6 (ANK_REP_REGION domain-containing protein)
- C17E4.10 (PRKC apoptosis WT1 regulator protein)
- cbpl-1 (Cortactin-binding protein-2 N-terminal domain-containing protein)
- ceh-17 (Homeobox protein ceh-17)
- cyk-1 (WAPL domain-containing protein)
- ddl-2 (WASH complex subunit homolog 1)
- deb-1 (Vinculin)
- dhs-5 (putative oxidoreductase dhs-5)
- ehs-1 (Eps15 (endocytosis protein) Homologous Sequence)
- eps-8 (SAM domain-containing protein;SH3 domain-containing protein)
- exc-6 (Excretory canal abnormal protein 6)
- F41B4.1 (ZM domain-containing protein)
- F52E10.4 (Protein phosphatase 1 regulatory subunit 1B)
- figl-1 (AAA domain-containing protein;Fidgetin-like protein 1;Spastin/Vps4 C-terminal domain-containing protein)
- gldi-4 (ZZ-type domain-containing protein)
- grd-7 (Ground-like domain-containing protein)
- idpp-3 (Intrinsically Disordered Protein, expressed in Pharynx)
- K04F10.2 (Protein KATNIP homolog)
- K10H10.4 (AT rich interactive domain 1B (SWI1-like);uncharacterized protein)
- klp-3 (Kinesin-like protein;Kinesin-like protein klp-3)
- lim-8 (PDZ domain-containing protein)
- lin-10 (Protein lin-10)
- M57.1 (SPK domain-containing protein)
- mab-10 (NAB transcription cofactor mab-10)
- mig-10 (Abnormal cell migration protein 10)
- nhl-1 (RING finger protein nhl-1;RING-type domain-containing protein)
- pat-12 (Protein pat-12)
- phm-2 (Pharyngeal muscle protein 2)
- R11F4.3
- rnp-1 (RNA-binding protein rnp-1)
- sap-49 (Splicing factor 3B subunit 4)
- sas-5 (Spindle assembly abnormal protein 5)
- sli-1 (E3 ubiquitin-protein ligase CBL)
- snn-1 (ATP-grasp domain-containing protein)
- srt-36 (Serpentine Receptor, class T)
- T11B7.1 (Centrosomal protein of 162 kDa)
- T12D8.9 (Protein PFC0760c-like)
- tag-343 (RNA polymerase II-associated factor 1 homolog)
- ttx-1 (Homeobox protein ttx-1)
- ubc-15 (UBC core domain-containing protein;UBIQUITIN_CONJUGAT_2 domain-containing protein;Ubiquitin-conjugating enzyme E2 J2)
- unc-11 (Phosphatidylinositol-binding clathrin assembly protein unc-11)
- vab-3 (Paired box protein 6 homolog)
- wsp-1 (CRIB domain-containing protein)
- wve-1 (WH2 domain-containing protein;Wiskott-Aldrich syndrome protein family member)
- Y50D4A.4 (Mic1 domain-containing protein)
- zfp-3 (C3H1-type domain-containing protein)
